Regulon: AT2G38090 binding targets
Species: Arabidopsis thaliana
Database: Plant Cistrome DAP-seq (O'Malley et al. 2016)
Family: MYBrelated
Product: Duplicated homeodomain-like superfamily protein
GEO sample: GSM1925508
Assay: DAP-seq on native, methylated leaf genomic DNA
Peaks: 64
Target rule: peak summit from 1,000 bp upstream to 200 bp downstream of the gene start

Genes with a peak near their start (25):
HVA22E, AT3G23080, GRF2, AT2G09388, AT2G09838, CRLK1, AT3G59940, MRU1, AT5G27850, AT3G22210, AT4G17250, ACS4, AT4G33110, ECIP1, PRK, AT2G22821, AT2G11778, AT5G35480, MPK19, AT3G42380, AT1G72060, TPS8, ACX1, AT2G01023, AT2G32500
